Organism: Homo sapiens
Source: MSigDB 2026.2.Hs, GO molecular function

Members (13):
BICRA DDIT3 ELK1 HIF1A JMJD6 MBTPS2 MYC NOTCH1 NSD3 PARP1 SAV1 STK3 ZNF143

Set: GOMF_TRANSCRIPTION_REGULATOR_ACTIVATOR_ACTIVITY
transcription regulator activator activity
Exact source: GO:0140537
